# siRNA-mediated gene silencing by mRNA destabilization

Organism: Homo sapiens
Source: Gene Ontology annotations
Aspect: biological process
Evidence codes: IDA direct assay; IMP mutant phenotype

An siRNA-mediated post-transcriptional gene silencing pathway in which small interfering RNAs (siRNAs) direct the cleavage of target mRNAs. Once incorporated into a RNA-induced silencing complex (RISC), an siRNA will typically direct cleavage by base pairing with perfect or near-perfect complementarity to the target mRNA.

Genes annotated directly (1):
- AGO2 (argonaute RISC catalytic component 2): involved in, IDA PMID:15260970; IMP PMID:22795694

Shown not to apply (3):
- AGO4 (argonaute RISC component 4): involved in, IDA PMID:15260970
- AGO3 (argonaute RISC catalytic component 3): involved in, IDA PMID:15260970
- AGO1 (argonaute RISC component 1): involved in, IDA PMID:15260970

Identifier: GO:0090625
Synonyms: mRNA cleavage involved in gene silencing by siRNA; mRNA destabilization-mediated gene silencing by siRNA
Parent terms: is a mRNA destabilization; is a siRNA-mediated post-transcriptional gene silencing
